calcitriol
Homo sapiens, DSigDB

Evidence: text mining of abstracts

Genes named with it (77):
- COX8C (cytochrome c oxidase subunit 8C): PMID 23686770, 22751936, 23116709, 24032442, 21807844, 24365583
- CYP24A1 (cytochrome P450 family 24 subfamily A member 1): PMID 22213329, 20184548, 24893882, 24550213, 24572979, 24139874
- IL6 (interleukin 6): PMID 22495354, 22173025, 22795808, 22905919, 24967273, 23103122
- CCL5 (C-C motif chemokine ligand 5): PMID 24700927, 23183768, 23015061, 23314787, 23637889, 20800785
- EGFR (epidermal growth factor receptor): PMID 20025893, 22509304, 23026510, 23696074, 20020446, 24217116
- CD4 (CD4 molecule): PMID 24273887, 24977000, 22334534, 21445089, 22592096, 24366217
- ABCA1 (ATP binding cassette subfamily A member 1): PMID 22304761, 20675303, 22930493, 21792935, 20428992, 24056290
- IL10 (interleukin 10): PMID 24663679, 22795808, 22903229, 20930170, 24694525, 24967273
- FGF23 (fibroblast growth factor 23): PMID 21103697, 23771921, 23771921, 23713873, 22326730, 21959717
- AGT (angiotensinogen): PMID 24821359, 20948237, 23645099, 24489266, 24210651
- CCNDBP1 (cyclin D1 binding protein 1): PMID 20061285, 21308774, 21904825, 21161280, 24013983, 20050882
- ESR1 (estrogen receptor 1): PMID 20386345, 22205149, 23744764, 24678876, 20947021, 22984610
- TNFSF11 (TNF superfamily member 11): PMID 21159735, 21497870, 23710436, 23710436, 24466413, 20671739
- NSG1 (neuronal vesicle trafficking associated 1): PMID 20304059, 20431345, 23549173, 24044969, 20681031, 23298900
- CDT1 (chromatin licensing and DNA replication factor 1): PMID 24849345, 24849345, 23482451, 23482451, 21341280, 21341280
- BCL2 (BCL2 apoptosis regulator): PMID 20827429, 20736132, 20025893, 22109882, 23682076, 24573222
- CXXC1 (CXXC finger protein 1): PMID 22784028, 24782782, 21063202, 21063202, 19948844, 22932118
- IRF6 (interferon regulatory factor 6): PMID 23596175, 22183086, 23098690, 23183768, 24373795, 24470498
- IL2RA (interleukin 2 receptor subunit alpha): PMID 20930170, 22592096, 24366217, 23144765, 20800785
- CDH2 (cadherin 2): PMID 24586868, 23966330, 20132886, 23996472, 22833444, 24125734
- POLD4 (DNA polymerase delta 4, accessory subunit): PMID 20936945, 21691084, 19926709, 23696902, 23065818
- BEST1 (bestrophin 1): PMID 21036408, 21543024, 24133531, 20398764, 22040553, 24870833
- PLCB4 (phospholipase C beta 4): PMID 20398754, 23896121, 23896121, 23660595, 23660595, 23696074
- IGFBP1 (insulin like growth factor binding protein 1): PMID 24129944, 23690781, 23690781, 22496496, 23374809, 23374809
- SLC25A20 (solute carrier family 25 member 20): PMID 20214983, 20860424, 22304761, 24060611, 21592394, 22944139
- PNPLA3 (patatin like domain 3, 1-acylglycerol-3-phosphate O-acyltransferase): PMID 21877200, 19889829, 23561637, 21701898, 24687633, 24449427
- GINS1 (GINS complex subunit 1): PMID 21877200, 21877200, 21940515, 23553608, 22509304
- EPHB2 (EPH receptor B2): PMID 21691084, 24141895, 22334717, 24630381, 24573222
- CASP3 (caspase 3): PMID 21221127, 20827429, 22661288, 21887591, 22302692, 20591973
- CYGB (cytoglobin): PMID 24893882, 20595682, 20431345, 21610497, 22210453, 23564710
- HSD17B4 (hydroxysteroid 17-beta dehydrogenase 4): PMID 22314196, 20876762, 21337382, 21337382, 21912832, 24455835
- PHEX (phosphate regulating endopeptidase X-linked): PMID 21902834, 23533226, 20157195, 22167381, 20688626, 24710520
- PAX3 (paired box 3): PMID 20304059, 21084834, 23549173, 24044969, 22553308, 23682076
- OPTN (optineurin): PMID 21784717, 22939885, 21765616, 20439185, 24250750, 24250750
- MAPK3 (mitogen-activated protein kinase 3): PMID 23470620, 20699664, 21084834, 20948237, 20948237, 20868229
- FOXP3 (forkhead box P3): PMID 21167785, 22903229, 22659526, 24366217, 24884430, 22896638
- IGF1 (insulin like growth factor 1): PMID 24129944, 21443813, 20070897, 20190231, 24096965
- CEACAM1 (CEA cell adhesion molecule 1): PMID 20004897, 20553702, 23437144, 20877152, 21308774, 21436164
- BFAR (bifunctional apoptosis regulator): PMID 23897575, 23897575, 20967888, 24365583, 24335393
- NDUFA2 (NADH:ubiquinone oxidoreductase subunit A2): PMID 22541691, 23098690, 20868229, 24854954, 24922062, 24312856
- CYP2C8 (cytochrome P450 family 2 subfamily C member 8): PMID 20926527, 20926527, 22720752, 24550213, 22190362, 20682996
- ALOX5 (arachidonate 5-lipoxygenase): PMID 23642263, 23642263, 23696902, 23696902, 19837082, 19837082
- ACKR5 (atypical chemokine receptor 5): PMID 22659526, 19889829, 21701898, 21701898, 21701898, 21701898
- CASR (calcium sensing receptor): PMID 23891851, 20303786, 20061285, 21471599, 22823022, 21273150
- BMP2 (bone morphogenetic protein 2): PMID 22307202, 21763621, 22025118, 23620751, 23620751, 22874762
- ALB (albumin): PMID 22561288, 21664483, 21426509, 22285224, 20827429, 23865435
- GLI2 (GLI family zinc finger 2): PMID 24185200, 20084270, 24202443, 23452544, 24763502, 23253631
- RUNX2 (RUNX family transcription factor 2): PMID 24891508, 24616223, 22287655, 24756753, 22874762, 22874762
- NFKB2 (nuclear factor kappa B subunit 2): PMID 20070897, 19926709, 20020487, 23516559, 21236342
- MTR (5-methyltetrahydrofolate-homocysteine methyltransferase): PMID 24324134, 21186037, 23968560, 24694525, 21996367, 22190362
- MMP2 (matrix metallopeptidase 2): PMID 23816836, 22287655, 22287655, 22833444, 22833444, 24630381
- RAPGEF5 (Rap guanine nucleotide exchange factor 5): PMID 22946930, 23825530, 22926340, 21335460, 22538635, 22093959
- FN1 (fibronectin 1): PMID 22561288, 22169009, 24210651, 24174578, 21070203
- CSF1 (colony stimulating factor 1): PMID 24003963, 23220095, 23069645, 21497870, 23116709, 20739402
- SERPINA6 (serpin family A member 6): PMID 24273887, 23378547, 21560836, 24524045, 21088914, 22581996
- ACE (angiotensin I converting enzyme): PMID 21543024, 21242949, 20846310, 23979953, 24198271, 20972694
- NELFCD (negative elongation factor complex member C/D): PMID 21067953, 21918899, 21605467, 22918640, 22896638
- TNF (tumor necrosis factor): PMID 20304064, 24747771, 20736134, 21999620, 22159542, 22183086
- RNASEH2A (ribonuclease H2 subunit A): PMID 23623780, 24497297, 20020446, 21099366, 24039193
- KL (klotho): PMID 21525854, 23596175, 21167925, 21852584, 24821359, 21841832
- TRPV6 (transient receptor potential cation channel subfamily V member 6): PMID 23482451, 21912832, 20214989, 21347289, 23713684, 23897575
- INS (insulin): PMID 20574120, 20805274, 22905919, 23437144, 23713872, 24550187
- TAOK1 (TAO kinase 1): PMID 23126502, 24747771, 20566739, 20020487, 24935336, 24434153
- CYP2R1 (cytochrome P450 family 2 subfamily R member 1): PMID 24245571, 23416105, 24019477, 24019477, 24497297, 24497297
- TCP1 (t-complex 1): PMID 20607037, 23529641, 22691902, 24783016, 21904825, 21999620
- VDR (vitamin D receptor): PMID 20334872, 24821973, 24584679, 22205149, 22963675, 23256991
- HLP (hyperkeratosis lenticularis perstans): PMID 24492588, 21925256, 21925256, 24486455, 22984610, 20016682
- DIANPH: PMID 22812250, 24719814, 22619886, 23548800, 20948237, 20504837
- PGD (phosphogluconate dehydrogenase): PMID 23170821, 22202127, 22801788, 23082050, 24335393
- IL27 (interleukin 27): PMID 20070897, 23683514, 23683514, 22486751, 22918640, 23710436
- IL4 (interleukin 4): PMID 22659526, 22520928, 21350317, 23710436, 21420936
- DAND5 (DAN domain BMP antagonist family member 5): PMID 23413886, 19922790, 23170821, 22940288, 22202127, 23082050
- PTH (parathyroid hormone): PMID 20535635, 20090667, 21248192, 24020237, 20424474, 22584724
- DDR2 (discoidin domain receptor tyrosine kinase 2): PMID 21119599, 23566225, 20171278, 23896121, 23235154, 24379907
- CFDP1 (chromatin remodeling protein CFDP1): PMID 22210453, 22040553, 24019477, 24497297, 24597546
- MRS2 (magnesium transporter MRS2): PMID 20730856, 20605611, 21134873, 22492501, 25105405, 23068088
- BTF3P11 (basic transcription factor 3 pseudogene 11): PMID 24003963, 23271131, 24471562, 23710436, 20872746, 20227497
